# regulation of nucleotide-excision repair (GO:2000819)

Organism: Rattus norvegicus
Source: miEAA, GO Annotations indirect mature

microRNAs (1):
rno-miR-141-3p
